Set: FETAL LUNG
Species: Homo sapiens
Database: Enrichr library ARCHS4 Tissues
Set type: genes most highly and specifically expressed in a cell line or tissue across uniformly processed public RNA-seq samples
Resource: http://amp.pharm.mssm.edu/archs4

Genes (2313):
KRT18P4, H1-1, PTPN13, SMPD1, TBC1D3K, ZFHX4, RPS12P21, MTHFD1L, CTTNBP2, PTGDR2, CTAG2, PFDN6, LHFPL2, ABLIM3, KLF15, FGFRL1, STEAP1B, SLC38A4, ACOX2, LOXL3, HSF2BP, HS3ST6, CCDC80, SDC1, GALNT2,
PLXNB2, HMGN2P3, UCHL1, BAHCC1, APOL5, ZNF697, PAICSP1, ASPH, ZNF460, NPTX1, ZGLP1, UCN2, BCAR3, CRYBB2, PHLDA1, ZNF469, VASN, TAF7L, LRRC73, CICP14, CDR1, TNFRSF10B, NRSN2, PDGFRA, NECAB3,
TNFRSF19, SMIM10, PDE5A, SAMD11, COX7A1, PCDHGB3, SFRP1, RPL7AP65, CLEC11A, ERVFRD-1, FAM20C, SIX4, ATRN, CCDC71, PACSIN3, KCNMA1, LVRN, ARHGAP20, TAS1R1, PDE1C, ZNF300, NLGN2, CCDC87, LPAR3, TMEM35A,
BTBD18, BDKRB1, WNT16, ARHGEF12, AADAT, BNIP3P8, ELFN1, CFAP184, MMP1, INSRR, GFRA4, ODAD2, ANO1, OSGIN1, RAB28P5, CLMP, CLCF1, PLSCR5, GPR176, PSG5, PAX9, NR2F1, TSPAN5, PCOLCE, RPL41P2,
EVA1A, GRIK4, FIGNL2, FZD7, LURAP1L, NFATC4, DBN1, HOXB8, H2BC13, AMOTL2, RTEL1-TNFRSF6B, PLOD3, SHISA3, POM121L9P, TEAD3, ERVFRD-3, NACC1, ROBO1, MARVELD1, KRT8P3, NDST1, PPIC, CLPB, DSEL, H2AC7,
AHNAK, SNX18, CHAT, DYRK1B, CNN1, TNFRSF12A, ADAMTS5, S1PR3, COL14A1, SH2D4A, PROCR, CHAC1, PCDHGB6, RRAD, ANTXR1, HTATSF1P2, SH2D5, SLC35G6, CDKN1A, H2AC20, ZNF618, PLLP, CSDC2, POP1, MAGED4,
SLC7A2, SBSN, POPDC1, DZIP1L, LRRC46, ANKRD18B, RPL23AP21, GABRQ, PLCG2, H4C16, LDB1, DDX50P2, VPS18, CCN1, MTCO1P28, MXRA5Y, LGALS1, QSOX1, H4C14, ZBTB47, CARM1, EVC2, ARHGAP10, ADAMTSL1, ELFN2,
MTRNR2L4, TMEM187, KRT80, LMNA, DOCK6, CTIF, ACTG1P18, RIC8A, NUDT4P2, PSG9, H3C1, TSKU, SGIP1, ATP6V0CP3, KRT18P31, ID1, SLC1A7, RHBDL1, TRPV2, EGFLAM, SPATS2L, OR1J2, NAV2, REM1, H3C11,
DCBLD2, HES7, HECW2, CNN2P4, LHX4, MYH13, NFIX, KLHL25, IGFBPL1, NUAK1, AGKP1, HSPA12A, ZNF816-ZNF321P, FAM114A1, TMEM200A, TSPAN4, S100A2, MEIS3P1, DRD1, SCX, LIMS4, TMEM51, TMEM117, LAGE3P1, RPLP1P13,
PSMD10P1, BAMBI, LIF, MVP, ATG12P2, ALPK2, ERFE, NACAD, PRX, GLT8D2, MAPK7, EMILIN1, HASPIN, H2AC15, FAM86FP, ASAP3, FST, RAB26, TNFAIP6, TMEM119, TBX2, FAT4, ADGRG6, LRRC15, FAM162B,
RAG1, RBFOX2, PSG1, TRAK2, CEMIP, NXPH4, OR7E47P, SENP3-EIF4A1, MAP1A, DIRC1, EFEMP1, PRDM6, TRPM5, ADAMTS19, ZNF462, DZIP1, RHOBTB3, TLCD3A, FGFR4, SNX19P2, LRIG3, BDNF, DLGAP5, SHROOM3, SLC7A5P2,
PHLDA3, CDKN2A, BIVM-ERCC5, ZNF48, MAFK, CATSPERH, TMEM47, FOSL1, RPEP3, SLC25A31, H4C11, H2AC21, NHS, H2BC10, MBL1P, ACOT12, KIAA1755, TUBB6, ACSBG2, MS4A4E, TSSK1B, RBMXL3, BNIP3P40, SH3GL1P2, TRPV4,
SPATA31F1, ZNF205, TM4SF1, FGD1, IP6K3, SLC35E1P1, DDX11L1, KCNIP3, ITM2BP1, FMOD, THAP10, ZNF35, PLPP3, GJA3, WFS1, MRAS, C1QTNF9B, MEIS3, KCNS2, PPIAP9, MAGED4B, GPR156, SKIC2, MRC2, NPHP3-ACAD11,
POLR3B, H2BC19P, SELENOM, PCDHB10, FGF10, COPZ2, DFFBP1, FNDC4, MAPK6P3, ARHGAP23, DCUN1D3, SRPX, KIF13A, PRRX1, CCDC78, LZTS1, C1QTNF1, H2AC14, MYO1B, CDR2L, ATP7A, TSPAN9, MYL9, KRTAP4-12, CDH11,
LRTM3, MKRN5P, PTCHD4, CLEC14A, DAPK3, TMED7-TICAM2, GNRHR2P1, PCDHGA3, CD248, OSMR, HTR1B, GPR20, GREM1, CDKL4, SOBP, RACGAP1, ARHGAP31, H4C9, ATOH8, SH3PXD2A, CALD1, OBSCN, RELN, NEO1, TYRO3P,
PSG8, FZD1, DGKI, LRCH2, HOXA4, PLAT, NUMBL, ADAMTS9, CAV1, SIX5, ZNF106, KIAA1614, GLI2, MFAP4, TEDDM1, IGFBP4, ZNF579, CSRNP2, SPATA20, AHRR, PRSS35, ARSI, HS6ST1P1, HMGN1P18, PTPRK,
PLEKHN1, SCN5A, BMP4, KLHL22, STON1, PTPRQ, NRK, DNAH5, ZNF449, FBXW8, ROR1, HR, TANC1, H4C5, ADAMTS10, DPYSL4, SOCS1, PCDHGC5, RAB40A, PTGS1, POLH, H3C4, AGAP1, PCDHB15, FDX1P1,
ME1, ZNF510, TMX2P1, WFIKKN2, MID1, ZBTB12BP, HNRNPA1P49, FIGN, H2AC19, IRS1, CDR2, PEX12, BRSK1, MMP11, SNAI2, ARHGAP39, ZNF229, PCDHB6, LIFR, ASAP2, TJP1, PIP5K1C, PKD1P1, GFRA1, CTTN,
BLID, TRAM2, YAP1, CNIH2, BOC, FLG, NHLRC1, TAS2R46, URGCP-MRPS24, SPMAP2, ZNF446, FAM186B, SLC44A3, ZNF79, PABPC4L, ADGRF3, TSHZ3, CHCHD3P2, NRP1, STC2, TCHH, TMEM54, PLEKHA4, CHRM4, PTPN14,
FSTL3, UBE2CP1, PPARG, PCDHGA9, TSPAN11, TGFB1I1, MYO5BP2, GPR153, AK5, THBS1, USH2A, PTCH2, FOXD1, OGFOD1P1, VCAN, CUL7, TRIM16, PCDHGA7, TMEM217, THBS3, HSPB8, KCNT2, DACT1, EIF4BP9, H4C13,
SYNM, ANKRD52, SMTN, FAM204CP, TBC1D3P1, NUS1P1, ZBTB45P2, DIRAS1, PCYT2, PNLDC1, ISOC2, TRO, CYGB, ITGA5, ZNF625-ZNF20, GADD45A, GRK5, CSPG4P13, VEGFC, MPRIPP1, SNX25P1, MADCAM1, RAB11FIP5, TAS2R43, GNG12,
H2BC27P, ABCC1, PGM5P4, PARD3B, SEMA5A, RAD21L1, EDA2R, SNAI1, RPS17P5, UBL5P4, ITGA3, WDR25, GAS6, ARHGEF25, THSD4, NGF, TSNAXIP1, DENND2B, GOLGA2P10, CD163L1, NYNRIN, ETV5, USP17L7, PARVA, KIF24,
AMDHD1, VSIG8, OVCH1, DUX4L50, CDC42BPB, CTBP2P7, RUNX1T1, SLC16A2, S100A3, H2BC3, KRTAP2-3, MOV10L1, DKK3, AKR7A2P1, AEN, GRAMD4P7, FAM187A, ACTL8, TWIST2, RAB23, H2AC18, TANC2, MTRNR2L6, TTYH3, ITGA1,
DNMBP, F2RL2, GPR162, GDF5, RNF25, LRRC66, LOXL4, MYH16, NUTM2D, PPP1R14BP3, ATP10D, COL12A1, GALNT10, RSU1P3, HNRNPUP1, SOX5, CHRNG, ZNF221, SYNC, LLGL1, ARHGEF33, HOXB2, CNN3, ITGB5, CAPN5,
H3C6, LCNL1, FAM171A1, PYROXD2, COL7A1, ZNF324B, SLC7A11, MICALL2, H2AC8, BNC1, P3H1, CTAGE7P, MXD4, KCNH1, TBX3, NCKIPSD, CNOT6LP1, CPZ, NPC1L1, PIEZO2, ITGA8, RCOR2, HBE1, NPAS1, CHPF,
PSPC1P2, DLL3, GPR161, PPP1R26P1, ATP2B3, DDI2, SMAD6, HIC1, PCNX3, CCDC68, MST1P2, OR7E102P, PRICKLE2, ASIC1, TIMP2, ARHGAP42, CIMAP1C, ATP6V1G2-DDX39B, SNX18P12, ADAMTS12, PCBP2P1, CLDN18, MC4R, HS3ST5, ZNF705D,
HOXA6, SPEG, TAOK2, H2BC5, ZNF805, PRKG2, VEPH1, H4C4, ZC3H7B, GRIK2, PLEKHO2, SPOCD1, ALDH1A3, BRINP3, PKD1P5, CRIM1, ANLN, TAMALIN, MT1L, CATSPERT, ADAMTS14, ZFP28, TMEM26, PSG7, SRPX2,
MAGED1, DCHS1, HMGA1P1, IFNWP19, GAS2L3, SMPDL3A, MATN2, NQO1, AFAP1, SLC1A5, RECQL4, HMSD, SMG1P6, SENP3, PRTFDC1, RPSAP41, ARHGEF40, EPB41L2, ETV2, NTM, NNMT, DOCK1, LHFPL6, EHD2, CFAP58,
DNAI3, INHA, CCN3, CD109, SHC1, OSR1, CPA4, KBTBD11-OT1, RIC1, CSPG4, PCDHGA4, H3P4, HMGA2, IRAG1, NEURL1B, HSD3BP5, ADGRA3, AP1S1, NOC2LP1, SLC25A2, PBK, VANGL1, SMO, MAP6D1, PSG6,
H2BC11, H3-7, FKBP9, EPHA5, COL5A1, SLC41A1, COL3A1, SH3RF3, GLIS3, GRAPL, EML1, LRP1B, CBX8, UOX, POPDC3, FAM201B, PELO, OFD1P17, H2BC6, IL17B, SLC6A15, PGAM5P1, NHLRC4, ZNF322P1, SLC45A1,
ZNF646, PCDHGA12, ABCA4, CENPB, MYOCD, RASL11B, PRMT1P1, CROCCP1, GOLGA2P2Y, SNX18P7, ARL2-SNX15, PLPPR4, RHOC, RIMBP3, PCBP4, FAM180A, DPYSL3, S100A16, ANXA6, CIMAP1A, DUSP10, BMS1P15, HNRNPLP1, TMEM158, PSRC1,
RHOD, TOB2P1, MDGA1, PCDHGA1, MEX3D, CPS1, CHRM2, FCRLB, C1GALT1C1L, NUTM2B, PARP4P2, CROCCP4, PYCR1, RAB3B, ABCA1, LRRC37A17P, NLRP10, CLDN24, CUEDC1, CLTCL1, SH3PXD2B, FAM43A, CCDC8, ACTG1P20, RNASE10,
NOX4, GNG11, IGFBP3, EYA4, MICU3, RTEL1P1, GPHA2, ITPKC, ERF, DENND10P1, PDGFC, RPS3AP2, AJUBA, PFN4, FBXL9P, UBTD1, RFX8, LRP11, SCARF2, SACK1A, IER5L, P4HA2, SCN8A, EPAS1, USP35,
MUSK, CEBPD, NEURL4, CRYZP1, ZNF560, CSPG4P10, CDKN2C, MAPK8IP3, PDPK2P, TPM1, KRABD3, MAPK12, EBF3, FAM156B, KCNK2, CCDC178, LRP3, GRK1, MOXD1, TMX2-CTNND1, TRIO, BAK1P2, WASH5P, FZD6, TFPI2,
SLC2A1, LHCGR, RCN3, MXRA8, PLEC, GJD3, SERPINB7, ADGRB2, GGT7, TICAM2, H2BC9, CFH, TIGD2, BANF1P1, MEIS1, STXBP6, VEGFD, LRRC59, TRIM3, SOX9, PCDHB12, DAB2IP, STC1, LAMB1, TICRR,
PTPRG, USP18, PALM2AKAP2, OSBPL5, SLC25A52, BTN2A2, PCDHGA5, PSD3, MGARP, ZNF598, COL24A1, SLC26A1, SEC61A1, CDH13, IL1RAPL1, TRL-AAG2-3, LATS2, BTN2A3P, SPATC1L, DPP4, MAMSTR, KRT8P46, ADH6, DAB2, ZNF503,
PHLDA2, DHH, GASK1B, SSC5D, PRTG, LRRC37A15P, FADS2, RCN1P2, GXYLT2, TMEM100, AZIN2, ACTG1P3, SSPN, H3C13, SLC52A2, DYRK3, LTBP1, CAND2, PIEZO1, ANTXR2, EDNRB, GJC2, NCS1, LTBP2, H2AC17,
SUFU, CCIN, MYCL, WDR38, PRKG1, SLC25A14P1, B3GNT9, HDLBP, LARP6, SLC6A9, MATN3, FHOD1, SOCS5, MICAL2, B4GALNT1, RGMB, TTLL11, HSPD1P11, ATP8B1, ACAP3, CNOT12, ACTRT3, H2AC25, TAS2R31, PRR16,
MECOM, OCA2, DYNLT2, GARIN5B, PHKA1P1, EFEMP2, RCN1, H1-5, TRIM17, YKT6, SERINC2, CYS1, MTCL3, PRPH2, ABCA12, P4HA3, BCAR1, KIF4A, FOXD4L5, ZBED6, BOK, KARS1P2, EXTL1, RAB13, ZNF436,
ACTN3, RHBDF1, KDM4D, MYO5BP1, USP44, DKKL1, RPSAP52, ZSCAN23, SHOX2, PRICKLE1, TBX5, CCBE1, PCDHGB8P, CBARP, DNAAF19, INKA2, HES4, ULBP2, MCC, LRRTM2, PIK3R3, FAM91A3P, KIF17, TENM3, REP15,
DEPDC1, COL21A1, TSSK5P, H3C8, PLAU, PTPRS, RXFP4, UACA, STARD13, TCEAL7, VPS37D, TNFRSF11B, INSYN2B, CPED1, NCKAP5, CACNA2D1, TCF21, ABCC6P1, TRIB3, CRYBA1, ZNF299P, ZNF408, SLC2A10, UBASH3B, HGF,
NCR3LG1, LRRC17, TEK, RAB43P1, ARHGEF17, PCDHGB9P, CKS1BP3, NPR3, CKAP4, H3C12, GMNC, MEIS2, OSR2, UNC5B, SMARCA1, GDF11, FAM218A, PLXNA1, ENPP7P4, CCDC134, ADAMTSL5, AFAP1L1, SLC7A5, WTAPP1, SRP68P1,
TLN2, PCDHB18P, GSDME, ZXDA, LAMC1, SPMAP2L, HRCT1, HOXB4, TFAP2A, GABRB1, SAMM50P1, TECTA, GGN, SIPA1L2, SNAPC4, TP53I3, FBN2, PAMR1, PCDHGB4, RUSC2, H4C2, PTGFR, CLDN20, ZNF75BP, RIMKLBP1,
ZNF407, ZNF628, SACS, ADRA1D, SEMA3A, BMP1, TMPPE, FBN1, KLC2, HEG1, C1QTNF5, HS3ST3B1, NOP9, CYP26C1, THSD1, C1QL1, PAPSS2, MID2, CORO6, ENTPD7, ARHGAP24, MYOF, IGF2, GATA6, BFSP1,
MMP23B, RNFT1P3, C1S, PITX1, CYP2F2P, POGLUT2P1, COL4A1, PCDHA7, SPESP1, C1R, KCTD11, PEAR1, MFRP, EPHX1, LCA5, EPHB2, PCDH18, SEC24D, MAB21L2, RAET1G, CICP16, IGFBP6, TRPC1, TOX2, MFGE8,
GPRASP2, RHOBTB2, WNT9A, TAS2R15P, SLC12A4, KITLG, SAMD13, KCND1, TNFRSF21, EYA2, CDC42EP2, RGS20, TENT5B, HAS2, GUCA1B, PDCD1LG2, SERPINE1, FBLN2, PHETA2, ZFP41, ECE1, CPA6, FOXC2, SCN7A, OLFML2A,
SNRPGP2, COL18A1, PTPRU, ARL4D, LRP4, FLRT3, AHNAK2, ADAM9, RNF103-CHMP3, HSPE1P21, MC1R, MYL6BP1, TBX18, WLS, ADCY6, HLX, TPM4, FOXN1, FBXO10, ZP1, ARHGEF19, DUSP14, FIBIN, ARID5B, CERCAM,
ETNK2, FGF7, TGFB3, ZNF777, ANKRD61, PLCB4, SVEP1, PCDHB19P, ARSJ, OR7E7P, RTL8B, ACER2, JPH2, SYDE1, S100A13, GNB3, ANXA2P1, ADAM33, FOXA1, SLC4A11, GJA1, TMEM198, ZNF629, CHAD, TBC1D2,
TRERF1, GPR62, LUM, SLC18A3, BTBD8, CCND1, COXFA4L2, ARHGAP23P1, ANGPTL3, FBLIM1, LAMA1, FOXL2, RBBP8P1, SUSD5, NR2F2, COL10A1, KRTAP1-5, TVP23C-CDRT4, HTRA1, PTGES3L-AARSD1, MAB21L1, TEAD4, ARSL, CDH24, PCDHGA2,
OLFML2B, PKDREJ, RNF169, MYLK, B3GALT2, SASH1, DIP2C, PLAC1, PCSK9, PCGF2, ACKR5, MST1, SCARA3, H3C14, CCDC71L, ACTA2, CIT, SNX33, GJA1P1, SDC3, SELENBP1, DHX40P1, NR2F6, H2BC14, SLC66A1LP,
FOXD4L4, TAS2R63P, ACSF2, AGRN, TOR4A, TBC1D3F, PRRT1, FN1, ADRA1B, DVL1, LRP5, RBM24, SIAE, FZD9, SEMA6D, RPL7AP28, COL6A1, MEIS3P2, SLFN12, ZDHHC1, TRIM62, PODN, ITGB3, PCDHGB2, PDGFD,
H2BC12L, SLC51B, SEMA4G, MEX3B, FBLN5, TMEFF1, PITX2, ACVRL1, CAV2, ADAMTS7P3, ZFYVE9, SBF1, H2AC13, RARG, KRABD1, SAMD14, TSPYL5, SVIL2P, CTTNBP2NL, TMTC1, AEBP1, HAPLN4, RNF150, MYPN, BOLA2P2,
CRISPLD2, HOXA1, KLHL11, SEC14L1P1, BAG3, METTL27, VAT1L, PCDHB5, IGF2BP1, TWSG1, KRT40, B4GALT2, NTN3, SEMA3D, DCDC2B, SPSB1, SLC9A5, JAM3, BGN, DENND2A, TIMP3, MTCL2, H1-12P, WNT5B, GLI1,
CILP, FGF5, SEMA3F, NKAPL, KANK2, PCDHB7, LRRC10B, TUBB3, ZBED8, OXCT2P1, GPR37, ZNF602P, ENPP1, HNRNPA3P11, PLEKHG5, POU5F1P5, TBPL2, STON1-GTF2A1L, FOXF2, STEAP3, COL1A1, PDLIM7, TDO2, PXDN, H2BC12,
CLDN1, SLC25A39P1, TIGD7, DBIL5P, H2AC16, ZNF132, PLPPR3, KRT8P33, AK8, CRACD, ZNF491, PLPP7, FZD2, PUSL1, H3C10, NTRK1, MAPK11, TP53TG5, EIF4BP7, COL4A6, H4C6, NEUROG2, PRSS56, PRSS12, ZKSCAN2,
NAB2, OR1H1P, GFPT2, BCHE, RPL23AP64, IL11, PCDHGB7, CICP20, GOLGA2P3Y, PXDC1, FKBP14, PAPPA, PAIP1P1, PPM1AP1, FLNA, TRPC5, FOXF1, TMEM132A, FAM86EP, C1QTNF7, CFAP57, SEPTIN10, ARFGAP1, COL13A1, H2AC11,
QRFP, CRABP2, CDH4, SCN9A, STK32B, ARHGAP42P2, EHD3, ZKSCAN8P1, SGCD, FAT1, WNT5A, TRIM32, PLK2, PALLD, TEAD2, KIF7, ETV1, HPS6, AKT1, GSTT2, DIRAS3, NIBAN2, P2RX6, PHLDB1, CAV3,
RAI14, HNRNPA1P29, FDXR, ZNF521, UBE2Q2P16, MMP2, NUDT4B, RNF225, PHKA1, ZBTB46, KDELR3, COL4A5, CHST3, PGAM1P4, NTF3, RSU1P1, AHDC1, MTND4LP30, LRP6, FOXL1, HOXB3, WIPI1, SERPINH1P1, PLOD1, NPR2,
ASAH2, MCTS2, PARP3, RAI1, FKBP10, HYAL2, ADAMTS7P1, KCTD16, SRGAP2D, ATE1OSP, LOXL1, HSPB6, H2BC17, EVA1B, FBXL7, C1QTNF2, RPS6KA2, LDB2, GYS1, CSPG4P11, SPARC, KIRREL1, GIP, ECM1, HMCN1,
ATP1B1P1, ARHGAP6, FLNC, SSR4P1, ADCY9, PRR25, INHBA, CLIP2, NKX3-2, KCNV2, HOXC8, HIPK4, PARD6G, CTHRC1, SLC39A7, CNRIP1, PFN1P6, COL27A1, MOCS1, ANKRD50, PKD1, TRIP10, OR8B5P, AMER1, GULP1,
S100A6, DNM1P51, HAND2, DDI1, DDB1, TUBB8P1, TMPRSS9, CTBP2P8, LRP1, IQCJ-SCHIP1, APBA2, ZFPM2, SLC4A2, POFUT2, GLCE, KLHL17, INSC, TAX1BP3, CT62, SEPTIN8, TGFB2, EEPD1, H2BC7, ELOA3P, UHRF2P1,
TIGD6, KLHL29, ARAP3, ABCC6P2, BCAT1, ANKS6, DDX11L2, ZBTB12, SNX21, HDX, GPR78, MEGF11, MSC, VSIG10L, OTUB2, SCNN1D, OR52I1, NT5E, FAM222A, ANKRD33B, FERMT1, TM6SF2, CFAP157, ISL2, CHN1,
KLHL13, MTSS2, DUX4L26, SHBG, PLAC9, HS3ST3A1, ADAMTS7, SLC26A10P, KIFC1, LNP1, COL16A1, PRDX3P4, CYSRT1, SLC9A9, MLF2, DOK6, NAGS, KCNU1, TBC1D16, ZBTB6, H2AC12, LMOD1, COP1P1, DCP1B, FAM171A2,
FAM86KP, NAT14, IFT140, NECTIN2, IGF2BP3, ZSCAN12P1, DIO2, LAYN, IL12A, TUBB8P2, BNC2, ZEB1, NINL, ANKS1A, OMP, PRCD, LPAR1, P3H3, CHRNA1, TSLP, LAMA2, NUTM2A, PPP1R3C, CNTNAP1, DRP2,
FIBCD1, CC2D2A, TMEM171, RGL1, SLFN5, LTK, ENG, STS, SPRY4, H3C3, ADAMTS3, PTPRM, PMP22, GTF2F2P1, PGA3, MARK2P8, SH3BP1, CEP295NL, HSPB7, UBE2SP1, SHROOM2P1, SLC10A3, RALGAPA1P1, RPSAP44, TNFRSF10D,
ADGRF5P1, FSCN2, DPF3, RPL7P17, GEM, MIP, TBC1D9, SSTR1, BDKRB2, TUSC3, PRRX2, EPS8L1, RTL9, ARVCF, CDC42EP1, SH3BP5L, HECTD2, PLA2G3, SMIM10L2B, ACTG2, MRPL30P1, RHOBTB1, TPST1, NUTM2G, KIAA1217,
IL1R1, RASGRF2, ELOA3BP, NES, GOLGA2P8, NEK6, ARGFXP1, IQGAP3, LMO7, TRPC6, CICP11, MXRA5, FKBP4P1, COL15A1, MARCHF10, SYTL5, HTR7P1, KCNJ8, MRGPRF, ADAMTS15, PDLIM4, KRT18P5, PLEKHG4, H2BC4, LZTS2,
SLC7A5P1, TRPC3, ST3GAL1P1, ZNF512B, SLC16A4, SDC2, COL5A2, TEX29, RNF182, FSCN1, SLC6A3, RHOJ, CCDC116, MEGF8, CEND1, ICAM5, TSPAN17, DMPK, SMIM13, KCNG1, RIN1, ABCC4, VAX2, GPC1, MITF,
SDK1, ADAMTS6, SLFNL1, DAAM2, GALNT5, TAC3, SNX18P26, HSPE1P3, SHB, B4GALNT4, PSG2, TRPA1, OSBPL10, IKBIP, MTCO2P22, GIPC1, SLC26A6, MEX3A, APOBEC4, TAS2R19, MIMS3P, AVPI1, CPLANE2, CACNA1C, CLCA2,
PNPLA3, TSPAN12, CLIC4P3, SERPINH1, EEF1A1P1, MKI67, RTEL1, FER1L6, HSPA8P15, ADM, DUSP8P5, HOXB6, ZMYND19P1, OR2W6P, ZNF578, PCDHB14, FAP, TCAF1P1, EBF1, BMPER, DLX1, MYH15, H2BP1, AMPH, NT5DC2,
H2BC8, CCDC89, YPEL4, GLIS2, ROR2, GYG1P3, GOLGA2P7, RYKP1, OLFM5P, GLI3, NRSN1, F10, GYG2, MICAL1, EVI5L, AVEN, FSTL1, PURG, PGA4, POSTN, GPR135, COL6A3, GSTT2B, AMMECR1, ITPKA,
FOXO3B, PTHLH, INSYN2A, PTGER1, SPATA9, ACO1, INVS, KRT18P37, FSIP1, CRYBG3, CHST14, ELOVL2, TLE1P1, PPP1R9B, ZNF668, STBD1, HOXA2, CFHR3, ZNF239, ELOA3DP, EGFR, COL4A2, KAZALD1, MMP19, HSPB2,
ATAD3A, SMAD3, TRPC4, PSG4, WASH2P, SNX7, CAVIN1, PRDM8, DUSP8P2, DKK1, CILP2, PRRG1, PRKD1, RTL1, H2BP2, MMP17, FTH1P24, DNALI1, DDR2, H4C1, CDC42EP5, LENEP, PC, OTOGL, CHRND,
LAMA4, KRTAP4-1, CHPF2, DOLK, SETP12, H3C15, AMOTL1, GPR3, SGCZ, GRPR, TULP3, LETM1P2, GLIS1, ULBP3, LRRC20, ZNF214, EFS, HMGB3P9, CA7, UFSP1, PCDHGC4, TGM2, ADGRL4, NRBF2P5, RASSF8,
FBXL22, H3C2, GAL3ST4, CORO2B, ADCK5, CPNE7, MTCL1, F2R, ZRSR2P1, OLFML3, MSX2, SLC2A13, SALL1, ITGA2, CCDC102A, UBE2SP2, MME, DOCK4, MBLAC1, TAS2R1, SCAND3, E2F7, LAMB2, JCAD, HOXA5,
ALG1L6P, SPATA25, CAVIN4, ASNSP1, LDHAL6EP, NXN, WNT2, RASD2, INHBE, ADAM21, FJX1, RTKN, ACTL10, CTNNA1P1, CCN4, ABCC11, RAG2, TRIM55, LRP5L, ADGRF4, CCDC74B, TAS2R13, CEP170P1, LIN7A, TGFBI,
METRN, SLC22A4, IFNA20P, PYGO1, PVR, APBA1, ZNF416, IL17RC, BCL2L2, TXNP6, HHAT, SPTLC1P1, RAB34, CTU1, GPC6, RBMS3, LCE2A, ZNF112, MAP3K6, TRIM6-TRIM34, SOX6, PGAP4, EPHA2, RHOQP1, CREB3L2,
RPL23AP97, NBL1, RIMBP3C, DST, SLITRK6, TAS1R3, ANO4, SCAF1, BMP2KL, GPR75-ASB3, TAS2R50, PITPNM2, THBS2, SH3D19, ESPNL, FERMT2, NEXN, SNX18P13, MAML2, HAGHL, SLC2A4RG, HMGN2P5, FRZB, TRAF4, SEC14L2,
HNRNPA3P9, CARD10, CREB3L1, TRIP6, H4C8, PRRG2, LOXL2, ZNF703, PDE7B, EPB41L1, ADGRA2, INPPL1, CALU, ADAMTS1, MAPKBP1, CD151, DSTNP1, PKNOX2, ADAMTS2, FAM86HP, SEC16B, TACR1, EPHB4, INMT-MINDY4, FMN1,
ALDH1L2, DYNC2H1, CEP170B, INCENP, ASS1, THY1, DNM1P47, HHIPL2, TBC1D3P2, SHANK1, MINAR1, ANGPT1, TP53I11, IFFO2, NCAM2, LYPD1, MPP3, ABL1, NDOR1, FKBP7, WWC2, C11orf16, PHRF1, COLEC10, OR6L2P,
CHSY3, TMEFF2, BORCS7-ASMT, RPSAP14, FEM1AP4, SUSD2, DLG4, AOX1, NID2, DEPDC7, SERPINE3, FHOD3, PHF2P2, ZNF804A, HOXA3, CLIC4, IFT70A, CAP2, RAB11FIP1P1, CABLES1, TPM2, GTF3C1, MMP16, SHISA4, UST,
CDC42EP4, NECTIN3, FBLN1, AMBP, CAMSAP2, MYO1H, HOMER3, ELOVL4, MYBL1, HSPG2, LMNB2, CMYA5, NUTM2E, HMGN2P6, COL1A2, RRBP1, MRPL50P2, CASKIN2, CYCSP39, DVL2, TWIST1, NRG1, NEURL2, HYDIN2, POGLUT2,
MYO1C, TNS2, PDZRN3, ARMCX2, COL8A1, PTGES, HOXA7, CGB7, SHC3, SOD3, HTRA3, MASP1, SNCAIP, KISS1, FBXW10B, PCDHGC3, TEAD1, NPIPB9, MTND1P8, CAVIN3, GFER, KIF20A, FGF20, MARK2P9, CSRP1,
TEX22, EPHB3, H2BC18, COL11A1, FAM3C2P, EPS8L2, GBX2, SLC2A3P4, RGS4, GDF15, DNASE1L2, PARD3, PHB1P15, AKT1S1, YAP1P1, TRHDE, CEL, FILIP1L, BMS1P7, H2AC6, NOTUM, IL31RA, RELL1, ANKRD53, FZD8,
FGF18, PKDCC, ZMAT3, H3C7, TSNAX-DISC1, GOLGA6L4, GYG1P1, UNC13B, PCDH7, CRAT, SPATA18, ANKRD35, TRAM1L1, PLCD4, GPR151, CNTN3, NPY4R, HS6ST1, IGDCC4, HOXB7, ADCY10, KCNG2, TGFBR2, VEGFA, PTK7,
NAGLU, HCFC2, SUGCT, TMEM240, KLHL2P1, H2AC4, PCDHGA11, OR2S2, FMN2, TNPO1P3, PCOTH, RND3, FOXC1, GREM2, LRRC75B, LRFN4, HMGB1P21, RSPO2, ZCCHC24, BCL2L2-PABPN1, DLL4, SUPT16HP1, TXNRD3, CT45A5, CAMK1G,
LTV1P1, CD276, PGA5, LRCOL1, MYLKP1, WWTR1, SLC13A3, TNRC18P1, AXL, SEPTIN9, KCNF1, SERTAD3, ITGA11, FBXL19, BEND3P3, NLGN1, SLC2A12, TRPS1, INPP1, ANGPTL2, RASL12, TMEM200C, SNPH, DOK4, IGFBP5,
NID1, PABPC5, G6PD, MMP14, DCN, SEMA3C, ARHGEF28, FRMPD4, GABBR2, ZSCAN20, FNDC11, NALF1, TNC, ZNF837, JSRP1, SLC25A25, PLXNB3, ARHGEF2, PTPRN, RAMP1, KCTD17, CCN2, APCDD1L, FOXQ1, GPR39,
PTN, ETV4, BBC3, SUMO2P17, IFNE, HEPH, ANKRD34A, EVC, SIX1, NOTCH2, SHISAL1, MGAT5, GPX8, PDGFRB, ZHX3, LRFN5, EDNRA, ASB1, MCHR1, PTENP1, KLHL10, ADAMTS8, NXF4, H3-4, ULBP1,
GPSM1, ABCB6, LIN37, GPR142, PTPN21, IQCH, CDC42EP3P1, EFNB1, CUBNP2, SCRIB, MATCAP1, ASIC5, PCDHGB5, CDK15, KLF3P1, TNFSF18, TMEM98, KIF26B, ALKAL1, EDIL3, MAST2, ZFP69B, ITGBL1, TAGLN, KRTAP4-16,
GAS2L1, MTMR9LP, KLHL41, VSTM5, NHERF2, ATP6V1B1, PARS2, ZNF608, SLC2A3P1, MAPK8IP1, RECK, MARCHF4, ENO1P4, MICA, PCDHGB1, MAN2A1, SLC39A13, AK3P5, H1-9P, TPBG, MGAT5B, COL6A2, CSPG4P5, FRMD6, DSE,
CDCA2, FGF2, TATDN2P2, FSBP, SMIM43, PTX3, HES6, DDX18P1, PANX1, SESN2, PCDHB8, SYNPO, BCL9L, TUBB2BP1, SHF, FBF1, UAP1L1, LOX, SH3BP4, HOXB5, MAMDC2, ADGRL2, SACK1D, GAS1, EXT1,
PSCA, MMP3, SPON2, MTRNR2L8, ARHGAP28, CASTOR1, THUMPD3P1, MCAM, RPL12P24, SEMA3B, AGTR1, RNF112, PDGFRL
